microRNA set: import into nucleus (GO:0051170)
Species: Homo sapiens
Database: miEAA, GO Annotations indirect mature

microRNAs (195):
hsa-miR-4715-3p, hsa-miR-6838-5p, hsa-miR-507, hsa-miR-513b-5p, hsa-miR-219b-3p, hsa-miR-4287, hsa-miR-548at-3p, hsa-miR-195-5p, hsa-miR-548z, hsa-miR-3689f, hsa-miR-30a-5p, hsa-miR-203b-3p, hsa-miR-647, hsa-miR-6737-3p, hsa-miR-6505-5p, hsa-miR-4722-3p, hsa-miR-204-5p, hsa-miR-8064, hsa-miR-6840-3p, hsa-miR-4723-3p, hsa-miR-496, hsa-miR-6868-5p, hsa-miR-29c-3p, hsa-miR-577, hsa-let-7g-3p,
hsa-miR-24-3p, hsa-miR-4789-3p, hsa-miR-10b-5p, hsa-miR-7158-3p, hsa-miR-206, hsa-miR-5583-3p, hsa-miR-197-3p, hsa-miR-326, hsa-miR-656-3p, hsa-miR-142-5p, hsa-miR-664a-5p, hsa-miR-3942-3p, hsa-miR-335-5p, hsa-miR-3674, hsa-miR-1915-3p, hsa-miR-15a-5p, hsa-miR-5695, hsa-miR-1229-3p, hsa-miR-4762-5p, hsa-miR-548h-3p, hsa-miR-1270, hsa-miR-518c-5p, hsa-miR-6749-3p, hsa-miR-339-5p, hsa-miR-744-5p,
hsa-miR-8057, hsa-miR-369-3p, hsa-miR-34a-5p, hsa-miR-4726-3p, hsa-miR-548ac, hsa-miR-6764-3p, hsa-miR-1277-5p, hsa-miR-221-5p, hsa-miR-4279, hsa-miR-760, hsa-miR-211-5p, hsa-miR-6754-3p, hsa-miR-4794, hsa-miR-5692c, hsa-miR-6727-3p, hsa-miR-1324, hsa-miR-15b-5p, hsa-miR-3169, hsa-miR-1291, hsa-miR-484, hsa-miR-183-3p, hsa-miR-370-3p, hsa-miR-4791, hsa-miR-1976, hsa-miR-7111-3p,
hsa-miR-6773-3p, hsa-miR-6824-3p, hsa-miR-649, hsa-miR-8070, hsa-miR-22-5p, hsa-miR-6764-5p, hsa-miR-6832-3p, hsa-miR-646, hsa-miR-5011-5p, hsa-miR-4517, hsa-miR-4284, hsa-miR-4516, hsa-miR-636, hsa-miR-6769b-3p, hsa-miR-670-5p, hsa-miR-6822-3p, hsa-miR-548m, hsa-miR-613, hsa-miR-19b-3p, hsa-miR-548ap-3p, hsa-miR-3613-5p, hsa-let-7a-2-3p, hsa-miR-4477a, hsa-miR-8077, hsa-miR-466,
hsa-miR-4452, hsa-miR-5692b, hsa-miR-4778-3p, hsa-miR-2113, hsa-miR-548as-3p, hsa-miR-412-3p, hsa-miR-6893-3p, hsa-miR-6845-3p, hsa-miR-6844, hsa-miR-548bb-3p, hsa-miR-3183, hsa-miR-96-5p, hsa-miR-4434, hsa-miR-5703, hsa-miR-374a-5p, hsa-miR-3689a-5p, hsa-miR-194-5p, hsa-miR-6797-3p, hsa-miR-410-3p, hsa-miR-509-3-5p, hsa-miR-218-5p, hsa-miR-124-3p, hsa-miR-3064-5p, hsa-miR-4330, hsa-miR-3137,
hsa-miR-4747-3p, hsa-miR-324-5p, hsa-miR-5008-3p, hsa-miR-8485, hsa-miR-6807-3p, hsa-miR-6504-5p, hsa-miR-548aa, hsa-miR-5585-5p, hsa-miR-4643, hsa-miR-6799-3p, hsa-miR-6775-3p, hsa-miR-6083, hsa-miR-3201, hsa-miR-3689e, hsa-miR-4457, hsa-miR-5693, hsa-miR-557, hsa-miR-3145-5p, hsa-miR-129-5p, hsa-miR-6837-3p, hsa-miR-4444, hsa-miR-4641, hsa-miR-497-5p, hsa-miR-615-3p, hsa-miR-2355-5p,
hsa-miR-3173-5p, hsa-miR-4682, hsa-miR-15b-3p, hsa-miR-3191-5p, hsa-miR-6752-3p, hsa-miR-190a-3p, hsa-miR-490-5p, hsa-miR-424-5p, hsa-miR-548ay-3p, hsa-miR-16-5p, hsa-miR-4719, hsa-miR-1910-5p, hsa-miR-125b-2-3p, hsa-miR-503-5p, hsa-miR-186-5p, hsa-miR-367-5p, hsa-miR-330-5p, hsa-miR-323a-3p, hsa-miR-3689b-5p, hsa-miR-219a-2-3p, hsa-miR-942-5p, hsa-miR-4524a-5p, hsa-miR-1-3p, hsa-miR-668-3p, hsa-miR-660-5p,
hsa-miR-374b-5p, hsa-miR-509-5p, hsa-miR-4531, hsa-miR-1179, hsa-miR-1260b, hsa-miR-4685-3p, hsa-miR-8073, hsa-miR-6842-3p, hsa-miR-620, hsa-miR-217-5p, hsa-miR-149-5p, hsa-miR-4524b-5p, hsa-miR-548d-3p, hsa-miR-548t-3p, hsa-miR-6076, hsa-miR-7157-3p, hsa-miR-4418, hsa-miR-1296-5p, hsa-miR-1267, hsa-miR-25-3p
